# familial multiple nevi flammei

Organism: Caenorhabditis elegans
Source: Alliance of Genome Resources disease annotations
Evidence codes: IEA electronic annotation

A capillary disease characterized by dark red to purple, nonelevated, sharply circumscribed patches which blanch on pressure with a glass, do not spontaneously regress, and have normal rates endothelial cell turnover.

Associated genes (1):
- egl-30 (Guanine nucleotide-binding protein subunit alpha): implicated via orthology, IEA based on GNAQ (Hsa)

Identifier: DOID:0111529
Synonyms: capillary malformations; CMAL; CMC; Congenital Capillary Malformations; congenital capillary malformations, 1; familial multiple port-wine stains
Parent terms: is a capillary disease; is a Port-Wine Stain; is a Vascular Malformations
